Ac-YRC(Me)*EHdFRWC(Me)NH2
Homo sapiens, Probes & Drugs

Targets (4):
- MC1R (melanocortin 1 receptor): cellular pActivity 8.56
- MC3R (melanocortin 3 receptor): cellular pActivity 6.78
- MC5R (melanocortin 5 receptor): cellular pActivity 7.21
- MC4R (melanocortin 4 receptor): biochemical pActivity 9.04; cellular pActivity 7.88
